Organism: Homo sapiens
Source: Probes & Drugs

Targets (7):
- ALDH1A1 (aldehyde dehydrogenase 1 family member A1): biochemical pActivity 4.4
- FTL (ferritin light chain): biochemical pActivity 4.55
- NPC1 (NPC intracellular cholesterol transporter 1): biochemical pActivity 5.85
- POLB (DNA polymerase beta): biochemical pActivity 4.05
- RAB9A (RAB9A, member RAS oncogene family): biochemical pActivity 5.75
- RORC (RAR related orphan receptor C): biochemical pActivity 5.38
- SMN1 (survival of motor neuron 1, telomeric): biochemical pActivity 5.3

Compound: PD231646
